Snyder-Theilen feline sarcoma virus: curated Gene Ontology annotations
Source: UniProt-GOA
Evidence codes: ISS sequence or structural similarity

host cell plasma membrane (cellular component, GO:0020002)
- P0DOG9 (Glyco-Gag protein): located in, ISS
